hes6
Homo sapiens, Harmonizome dataset GeneRIF Biological Term Annotations

hes family bHLH transcription factor 6. This gene encodes a member of a subfamily of basic helix-loop-helix transcription repressors that have homology to the Drosophila enhancer of split genes. Members of this gene family regulate cell differentiation in numerous cell types. The protein encoded by this gene functions as a cofactor, interacting with other transcription factors through a tetrapeptide domain in its C-terminus. Alternatively spliced transcript variants encoding different isoforms have been described.[provided by RefSeq, Dec 2008] (NCBI Entrez Gene Database, 55502)

Set type: biological term
Association: gene-biological term associations from literature-supported statements describing functions of genes
Measurement: association by literature curation

Genes (8):
AR, DLL1, E2F1, HES1, HES6, JAG1, NOTCH1, NOTCH3
